Organism: Gallus gallus
Source: Gene Ontology annotations
Aspect: biological process
Evidence codes: IBA biological aspect of ancestor; IEA electronic annotation

Genes annotated directly (3):
- ATXN3 (ataxin 3): involved in, IBA
- RNFT1 (ring finger protein, transmembrane 1): involved in, IEA; IBA
- TMEM259 (transmembrane protein 259): involved in, IBA; IEA

Genes annotated directly: involved in, IEA (7):
- STUB1 (STIP1 homology and U-box containing protein 1)
- CAV1 (caveolin 1)
- UBQLN1 (ubiquilin 1)
- SIK2 (salt inducible kinase 2)
- USP13 (ubiquitin specific peptidase 13)
- HERPUD1 (homocysteine inducible ER protein with ubiquitin like domain 1)
- RNFT2 (ring finger protein, transmembrane 2)

GO term: positive regulation of ERAD pathway
Any process that activates or increases the frequency, rate or extent of ERAD pathway.
Identifier: GO:1904294
Synonyms: positive regulation of endoplasmic reticulum-associated degradation; up regulation of endoplasmic reticulum-associated degradation; up regulation of ERAD pathway; up-regulation of endoplasmic reticulum-associated degradation; up-regulation of ERAD pathway; upregulation of endoplasmic reticulum-associated degradation
Parent terms: is a positive regulation of proteasomal protein catabolic process; is a regulation of ERAD pathway; is a positive regulation of response to endoplasmic reticulum stress
Regulates: positively regulates ERAD pathway
